ZNF570 (zinc finger protein 570)
Homo sapiens, ChEA3 tissue library, circulatory

Content: genes co-expressed with the factor in samples of this tissue

Co-expressed genes (300):
ZNF674, ZNF568, ZNF490, ZNF234, ZNF527, NUGGC, ZNF70, C8orf44, ZNF566, HYKK, ZNF383, DNAH7, PAPOLG, ZNF225, GDAP2, TYW5, ZNF766, KIR3DX1, STXBP4, PIAS2, TCEANC, PGGT1B, HSPBAP1, PGBD4, CEP44,
ZNF557, ARIH1, GPALPP1, DNAL1, TRAPPC2, SAG, ZNF829, RUFY2, THAP5, ZNF713, CATSPERG, NAPG, ZNF665, GYG2P1, MCF2L2, STRN3, TSPAN19, LCN15, ZNF891, SEC14L6, PEX13, ZNF419, RP11-169L17.3, ZNF626, ZNF382,
RO60, EXOSC6, FBXO48, ZNF556, UBE2Q2P2, ZNF765, ZNF844, ZNF224, YOD1, ZNF850, SUZ12P1, DCUN1D1, ETFBKMT, SCIN, HACE1, RC3H1, RP5-1000K24.2, NCMAP, EML6, ZNF493, ZNF826P, PCDHB11, ZNF555, TTC39B, ZNF7,
RFTN2, CNOT2, NPFFR1, AMD1P4, RP11-454F8.2, ZNF426, ZNF440, COL10A1, C3orf70, ZNG1A, UGT1A1, SSTR2, MORC3, XPNPEP3, ABRAXAS1, TRIM13, CA5B, DRC9, PCDHA10, MTHFD2L, ERBIN, FAM227A, CDC20B, PLXDC1, SLC14A2,
FBXL20, TPTE2P2, ZNF611, TOGARAM2, DENND2C, FFAR4, KLHL28, CROCCP3, ZC3H12D, CA5A, NANOG, CHRNA7, ZNF200, RP11-307A17.2, ZNF652, TFAP4, RP11-229P13.2, PTGES3L, AKAP5, LRRC74B, TMEM67, ZNF273, SYT16, AMY2B, NT5DC3,
CNTLN, CATSPER2, MAP3K13, PIK3C3, AC008132.13, TRMT10B, ZNF813, TNRC6B, ZNF788P, MEIOC, METTL21A, SACK1F, KRABD5, LRRC19, ZNF320, C2orf81, ADGRD2, XIAP, RP11-648O15.1, ZNF660, GPR83, RNASEH2B, MDM4, CCR4, ZNF101,
RPS6KA5, CTC-281F24.3, ERBB3, ZNF451, EIF4E, AC156455.2, ZNF121, ZNF780B, MRPL42, MMS22L, FBXW7, ZNF546, METTL6, SLC30A4, FAM221A, TLK1, AP003068.18, CYP4F8, DUSP19, HLA-DQA1, RP11-74M13.4, RP11-111M22.2, KCNIP4, ERICH3, CFAP92,
KANSL1L, GPLD1, PTBP2, RP11-15J10.8, CEP57L1, ZNF790, LIN7C, C21orf91, TULP4, LILRA2, KLHL33, MYO15A, FRRS1L, SEPTIN14, AKAP10, NIBAN3, RP11-462B18.1, ALG14, SRGAP3, DNAJB7, PLEKHA5, CHRM5, UQCRHL, PTAFR, NAALADL2,
GRAMD4P3, ZNF28, POLK, ZNF37BP, UNC13C, SHISAL2A, GCNT3, ZNF644, ZFP82, FAM106A, ETNK1, WDR31, LRRC34, C15orf40, BROX, LGSN, INPP5B, SLC35A3, ZC3H12B, ZFP14, NSUN3, ZFX, SMAD4, C5AR2, MGA,
CEPT1, AC016549.1, FOXP1, WHAMMP3, FSD1L, ZNF773, CARF, NCOA1, ZNF835, ZNF506, CYP3A5, CCDC30, TMEM260, CSNK1G3, N4BP2, ZNF8, KCNA7, MCM9, FAM120C, NHLRC3, RRN3P1, WNK3, MYO18A, UBXN2A, SRGAP1,
INO80D, PYGO1, TUNAR, SLX4IP, CEP43, SCAND2P, PLA2G12A, PTCHD1, PDE6A, DPY19L1P1, ERO1B, GOLM2, HINFP, SPPL2A, HECA, PLEKHA3, RIMS2, RASGEF1B, TCEANC2, TRIM38, MAPKAPK5, MSL2, DCHS2, RSKR, GPR85,
ZNF548, TMEM116, KIAA0825, FADS6, FOXP2, RBM41, ZNF543, RSBN1, KIN, ZNF333, ZNF605, SH2D3A, SDCCAG8, ALG11, CTD-2245F17.3, SLC27A5, ZBTB8B, TVP23A, ANGEL2, LGI1, METTL21EP, KIF6, ZBTB10, LRRD1, GIPR
